GO term: leukocyte proliferation
Species: Mus musculus
Database: Gene Ontology annotations
Description: The expansion of a leukocyte population by cell division.
Identifier: GO:0070661
Parent terms: is a cell population proliferation
Child terms with annotated genes: osteoclast proliferation (6); mononuclear cell proliferation (98); monocyte proliferation (1); macrophage proliferation (10); mast cell proliferation (1)
Aspect: biological process
Evidence codes: IDA direct assay; IMP mutant phenotype

Genes annotated directly (2):
- Bap1 (Brca1 associated protein 1): involved in, IMP PMID:22878500
- F2rl1 (F2R like trypsin receptor 1): involved in, IDA PMID:19494303

Further genes annotated to more specific terms (115):
Abl1 Alkbh5 Armc5 Azi2 Bax Bcl2 Btk Card11 Ccnd3 Cd151 Cd180 Cd19 Cd209a Cd209c Cd209e Cd27 Cd40lg Cd70 Cd79a Clu Cr2 Crip3 Csf1 Csf1r Ctps1
Cx3cl1 Cxcl12 Cxcr4 Dock2 Dock8 Ebi3 Elf4 Emp2 Ephb6 Fkbp1a Fkbp1b Flt3 Fosl2 Fyn Gapt Gba1 Gja1 Hells Hprt1 Hspd1 Ifnb1 Ighe Il15 Il23a Il33
Il34 Il7r Il9 Il9r Impdh1 Impdh2 Itgad Itgal Itgam Itgb2 Kctd9 Lef1 Lilrb4a Lipa Lmbr1l Lyn Malt1 Mcemp1 Mef2c Mir25 Msn Muc19 Myc Ncstn Ndp
Nfix Nfkbiz Npr3 P2rx7 Pcyt1a Pikfyve Plcl2 Prdx2 Prkcd Psmb10 Ptprc Pura Rag2 Rasgrp1 Rc3h1 Rc3h2 Ripk2 Rps6 Satb1 Shb Slamf1 Slamf6 Slc11a1 Slfn2 Tbk1
Tcirg1 Tgfb1 Tlr4 Tnfrsf4 Tnfsf11 Tnfsf18 Tnfsf4 Trem2 Trp53 Vav1 Vpreb1a Vpreb1b Washc1 Wnt4 Zbtb32
